Organism: Homo sapiens
Source: Harmonizome dataset COSMIC Cell Line Gene CNV Profiles
Set type: cell line
Association: gene-cell line associations by copy number variation of gene across cell lines
Measurement: copy number variation by microarray

Low copy number (3):
ZNF737, ZNF826P, OR52N1

Gene set: LS-411N
disease: colorectal carcinoma (Cell Line Ontology, CLO_0007406)
